Organism: Mus musculus
Source: TFLink, small-scale evidence

Targets (1):
- Ciita (class II transactivator): inferred by curator [TRRUST]; PMID 29087512, 22851713

Transcription factor: Zbtb32 (zinc finger and BTB domain containing 32)
